Organism: Danio rerio
Source: Alliance of Genome Resources disease annotations
Evidence codes: IEA electronic annotation

Associated genes (27):
- tpmt.1 (thiopurine S-methyltransferase, tandem duplicate 1): implicated via orthology, IEA based on TPMT (Hsa)
- zgc:103601 (zgc:103601): implicated via orthology, IEA based on NAT2 (Hsa)
- cyp3c1 (cytochrome P450, family 3, subfamily c, polypeptide 1): implicated via orthology, IEA based on CYP3A5 (Hsa)
- tpmt.2 (thiopurine S-methyltransferase, tandem duplicate 2): implicated via orthology, IEA based on TPMT (Hsa)
- si:zfos-411a11.2 (si:zfos-411a11.2): implicated via orthology, IEA based on CYP2C8 (Hsa)
- cyp2y3 (cytochrome P450, family 2, subfamily Y, polypeptide 3): implicated via orthology, IEA based on CYP2C8 (Hsa)
- cyp3c4 (cytochrome P450, family 3, subfamily C, polypeptide 4): implicated via orthology, IEA based on CYP3A5 (Hsa)
- si:dkey-78a14.4 (si:dkey-78a14.4): implicated via orthology, IEA based on NAT2 (Hsa)
- csf3b (colony stimulating factor 3 (granulocyte) b): implicated via orthology, IEA based on CSF3 (Hsa)
- gstm.2 (glutathione S-transferase mu tandem duplicate 2): implicated via orthology, IEA based on GSTM1 (Hsa)
- gstt1a (glutathione S-transferase theta 1a): implicated via orthology, IEA based on GSTT1 (Hsa)
- il1b (interleukin 1, beta): implicated via orthology, IEA based on IL1B (Hsa)
- si:dkey-78a14.5 (si:dkey-78a14.5): implicated via orthology, IEA based on NAT2 (Hsa)
- cxcr4b (C-X-C motif chemokine receptor 4b): implicated via orthology, IEA based on CXCR4 (Hsa)
- gstt1b (glutathione S-transferase theta 1b): implicated via orthology, IEA based on GSTT1 (Hsa)
- si:rp71-1f1.5 (si:rp71-1f1.5): implicated via orthology, IEA based on NAT2 (Hsa)
- gstp1.1 (glutathione S-transferase pi 1.1): implicated via orthology, IEA based on GSTP1 (Hsa)
- nudt15 (nudix (nucleoside diphosphate linked moiety X)-type motif 15): implicated via orthology, IEA based on Nudt15 (Mmu)
- zgc:101040 (zgc:101040): implicated via orthology, IEA based on NAT2 (Hsa)
- plat (plasminogen activator, tissue): marker via orthology, IEA based on PLAT (Hsa)
- cyp3c3 (cytochrome P450, family 3, subfamily c, polypeptide 3): implicated via orthology, IEA based on CYP3A5 (Hsa)
- cxcr4a (C-X-C motif chemokine receptor 4a): implicated via orthology, IEA based on CXCR4 (Hsa)
- gstm.1 (glutathione S-transferase mu, tandem duplicate 1): implicated via orthology, IEA based on GSTM1 (Hsa)
- cyp3a65 (cytochrome P450, family 3, subfamily A, polypeptide 65): implicated via orthology, IEA based on CYP3A5 (Hsa)
- gstp1.2 (glutathione S-transferase pi 1.2): implicated via orthology, IEA based on GSTP1 (Hsa)
- il1fma (interleukin-1 family member A): marker via orthology, IEA based on IL1RN (Hsa)
- csf3a (colony stimulating factor 3 (granulocyte) a): implicated via orthology, IEA based on CSF3 (Hsa)

Further genes annotated to more specific terms (91):
washc4, dpydb, gata1b, hbl4, copz1, dpyda, csf3r, ugt1a4, wipf1b, mhc2dbb, vps45, clpb, gata1a, gfi1aa, ace, mhc2dcb, mdm2, hbl1, g6pc3, mhc2d8.45b1, ccl38.6, slco1e1, c5, ercc1, stat3,
sec61a1a, hyou1, ugt1b5, ak2, mhc2dab, ap3b1a, dbf4, si:dkey-1h24.6, ugt1b4, ugt1b1, ercc6, csf1ra, hax1, cxcr2, ugt1b3, mbl2, srp54, slco1d1, crp7, abcb4, ptafr, sod2, csf1rb, ap3b1b, slco1f2,
crp4, crp6, themis, wasb, usb1, ednrba, magt1, itpa, crp3, ccl38.1, mhc2dgb, crp5, ugt1b2, c5ar1, slco1f1, hbl2, ugt1a5, ccl27b, foxp3a, wdr1, tp53, stat2, gfi1ab, tnfa, ugt1a7,
abcc2, ugt1b7, tert, tnfb, mki67, wasa, pold1, sec61a1b, srp68, ercc2, ednrbb, apcs, jagn1a, wipf1a, jagn1b, foxp3b

Disease: leukopenia
A leukocyte disorder that is characterized by a decrease in the number of white blood cells (leukocytes) found in the blood, which places individuals at increased risk of infection.
Identifier: DOID:615
Synonyms: leucopenia; leukocytopenia; leukocytopenias; leukopenias
Parent terms: is a leukocyte disease
Child terms with annotated genes: reticular dysgenesis (1); agranulocytosis (87); lymphopenia (23)
